Transcription factor: PRDM4 (PR/SET domain 4)
Species: Homo sapiens
Database: DoRothEA, low-confidence levels D and E
Confidence scale: A (highest, curated) to E (lowest, predicted from motifs or co-expression)

Confidence E, positive mode of regulation (745):
ZC3H13, KHSRP, DHX38, SAP130, DNAJC21, TAOK3, MRPS18C, RPUSD4, AKAP8, API5, QRICH1, PRKDC, BECN1, RAF1, NAA30, RRP15, GTF2H1, CLTC, GCN1, ARFGEF1, ARF3, TAX1BP1, LTAP1, INTS12, TMEM127,
PAIP1, DCAF7, TNPO1, RALGAPB, MBD2, CERS2, RTF2, SETX, NRBP1, USP42, PPP2CB, SEL1L, CNOT1, CAND1, RPAP3, GORASP2, ATG16L1, TP53BP2, MRPL9, CSNK2A2, TXNDC9, SEC22C, USP34, MFAP1, YWHAZ,
IREB2, STAM, USP22, SAP30L, FAM32A, ATP6V0A2, ABCE1, TOP2B, RFWD3, NDC1, BUD31, NSRP1, CNIH4, RPF1, FBXO28, CDC42BPB, CRNKL1, DDX20, METAP2, NFX1, XPO6, MBTPS1, NFATC3, RAMAC, SP2,
VPS26C, AP3B1, TDP2, RETREG2, RPP38, WDR82, EIF2B1, HUWE1, IFT54, BTBD1, MAPK14, AMMECR1L, TM2D2, RBM8A, YY1, CHMP4B, SNRPB2, VPS26A, KIAA1143, C5orf22, SF3A1, SLC35C1, WIPF2, QNG1, POLR3C,
SRP68, CSRNP2, LRRC42, CCT6A, SMC3, RIC8A, SEC63, LSM14A, GOLGA4, MAP4K4, TMEM192, SLC30A5, SNX11, VPS4B, DEDD, TRIP4, MTOR, PDCD10, DHX29, IPO5, SRRD, DAXX, KARS1, URB2, RIOX2,
POLD3, FRS2, ENOX2, BRD7, TRIM62, ZNF3, TMBIM6, FASTKD5, RPL7L1, EIF1AD, CCNK, SLC67A2, DCTD, PDCD6IP, GNPNAT1, TERF2, VPS13D, JAGN1, SPDL1, GCC1, MAP2K1, ZW10, BRPF1, BRD2, NOP9,
AP1G1, SLC61A1, RNF121, RTF1, CCT2, C9orf78, SLU7, COPS3, PSMD13, APC, HNRNPR, NOP14, SIN3A, FBH1, PRPF8, ETF1, RNF41, FBXW11, DRG1, RC3H2, ZNF583, DDX18, USP38, UTP14C, INTS14,
UBE2I, GGNBP2, VTI1A, CANT1, SSRP1, MAPK7, PDE12, EIF3A, DDX52, EAPP, CBLL1, WASF2, NSMAF, FBXW2, ANKRD11, TLK2, PLAA, MTA2, DHX8, XPO5, ZNF778, BUD13, PANK2, ZNF518B, ZDHHC6,
SNRNP200, GMFB, DDX50, EPRS1, DNAJC14, NAA15, NUP98, USP10, PROSER1, KPNB1, PAFAH1B1, AIRIM, PRPF40A, AMFR, RNF19B, POLR2B, SPTY2D1, CSDE1, PIK3C3, TRMT6, ZNF770, POFUT1, BRPF3, AHCYL1, SNX9,
EFTUD2, NKAPD1, GTF3C4, MMADHC, ZRANB1, SMG7, BIRC6, RMC1, SCAF8, EFL1, VCF1, CAPRIN1, CHUK, SLC35F6, NRAS, BRAP, RALBP1, NCOA6, MED1, ASNSD1, NAA20, TMF1, NDUFB8, RSL1D1, YIPF5,
BFAR, AAR2, MIEF1, TMEM185B, SHOC2, KCTD10, CHMP2B, CDC42, UTP6, SLC25A44, PHAX, SLTM, CAST, WRN, DHX33, AREL1, GSK3A, RNF4, BAP1, CUL3, SLC3A2, RTCB, VKORC1L1, TPR, SF3A3,
LSG1, ZNF646, FBXO38, RNF8, SLC35E1, G3BP2, CANX, YME1L1, N4BP1, ZBTB2, TFAM, RMDN3, ZFP91, RIOK1, PRPF18, TRIM26, TTF1, FAM168B, TXNDC11, DUSP12, POLR2D, AIMP1, BMS1, BAZ1B, EIF2S1,
SNAP23, DKC1, PSMG1, SMARCC1, CTNNB1, TRAPPC10, ICE1, XPOT, SMG8, UBP1, ZMAT2, TIPRL, TBK1, SMU1, RIPK1, RAB5B, NIFK, NUP160, ZSCAN25, UBQLN1, VIRMA, RAB35, AIMP2, SART3, ATP6V1B2,
TRMO, CTR9, NUP50, PTDSS1, SRSF8, CSTF2, KDM3B, MKRN2, KIF2A, ABHD5, PITPNA, MYCBP2, MTF1, ITCH, TMEM87A, QTRT2, TYW2, DERL1, TOR1B, C8orf33, RTL6, WDR20, CTCF, RNASEH1, PSME3,
TFB2M, PSMD11, CRK, WASHC5, TADA2B, FAF2, ARFGEF2, NUFIP1, DHX32, RNF40, MED14, GPN2, EIF4G2, ABCF1, PIGH, MCM3, SDAD1, RABIF, DAP3, ZBTB24, ADAT1, CNOT6, USP24, CDC27, ELOA,
PHF5A, NCBP2, INO80, SF3B4, TAF2, ETV3, SNAP29, KPNA4, POGK, M6PR, ZNF197, CCT4, PNO1, HERPUD2, PABPC1, WDR3, MSH6, SUPT6H, DDX23, PES1, VAPA, CRKL, UTP4, NSUN2, BOD1L1,
LIN54, PWP1, TGFBRAP1, MTMR12, ZNF384, MAK16, UTP25, PRMT5, COA7, DCTN5, PCYT1A, ZNF689, DYNC1H1, NOL11, KAT5, EPB41L4B, ATXN1L, PAK1IP1, TCF20, BCAP29, SF3B3, CCDC47, MPHOSPH10, PRKAR2A, MRM2,
CCDC25, SET, ZNF777, ACTL6A, YWHAB, KCMF1, PSMC1, GIGYF2, GRWD1, NOA1, RNF6, ATMIN, PALB2, PSEN1, ZNF468, EMC4, DNAJC7, GNAI3, ANP32B, PITHD1, PBRM1, SMCR8, MIA3, AGGF1, LRRC47,
MFAP3, XRCC5, SPRTN, GPR107, PPP1R11, THUMPD3, NUP214, AVL9, ANKRD17, AGFG1, USP39, BAG5, CEBPG, PRKD3, PAK2, PTPRA, POLE3, POLR3F, KDM1A, TOPBP1, NSUN4, KIF3B, METTL13, RAPGEF1, DLAT,
HNRNPF, TSN, PPP1R8, FAM222B, TRIM44, USP1, FBXL3, GTF2B, OGFOD1, PRPF19, GNB1, TOX4, TSR1, GPN1, IK, RNF168, AQR, PPFIA1, RBM7, RARS1, USF3, TOE1, AATF, MAPKAPK5, PIGC,
SMAP1, PDIK1L, TBCCD1, PLRG1, DCAF12, EIF4H, TOR1A, ESF1, HNRNPK, SAE1, MCM3AP, YTHDF2, ECPAS, PRCC, BTBD10, CUL4A, SLK, TGS1, MON1B, USP7, HAUS2, PATL1, HECTD1, EMC3, FTSJ3,
IQGAP1, MED29, GLG1, BLOC1S2, GATAD2A, ZNF845, ZSCAN29, UBA2, GCC2, ABRAXAS2, LLPH, MOAP1, ATXN7L3B, ZNF16, RRP1B, ARHGAP35, DDX1, MCMBP, RBM15B, EIF3D, PA2G4, KIAA0232, RGP1, ATG5, TSG101,
ANKLE2, TMEM184C, TCP1, UBN1, SERINC3, CYB5R4, G3BP1, GMPS, CTNNBL1, NIP7, TBC1D14, FBXO9, HNRNPUL1, VTA1, DNAJB12, COP1, SRFBP1, UBR7, RBBP5, ARCN1, WDR53, CLPX, SP1, LARP1, TAF5L,
MOCS3, XRN2, POLR1B, STRIP1, IP6K1, CUL2, RIOK2, MAP2K4, RAB5A, ZDHHC5, TNPO3, PPM1G, AP5B1, ANXA7, NUP155, EP300, TINF2, KHDRBS1, PARP4, SNRPE, POLR2C, ZNF669, PPP6C, SEC24C, HARBI1,
CTDP1, NUDCD2, NCOA5, UTP3, USP8, CSNK2A1, HBS1L, ELF1, ZPR1, ZNF398, JAK1, JADE3, VCPIP1, USP32, SBNO1, GTPBP4, INTS5, UBE2Z, MAP3K3, GMEB1, NOM1, CUL1, BCL7B, SNX2, NUCLEOLIN,
UBLCP1, DYNC1I2, AFG3L2, MSL3, GTF2F1, UTP14A, CHAMP1, UBE4A, ZNF317, SNW1, WDR55, TXNDC12, CIAO1, MOB1A, NCOA4, TOMM70, DDX10, BLTP2, RIOX1, UPF2, SETD2, RXYLT1, YLPM1, THAP1, WAPL,
CCNY, SUPT4H1, ZNF480, TRAPPC8, WBP11, PPP4R1, BCL2L13, C6orf47, CDC123, RAD50, PAXIP1, UBE2D2, KLHL20, HARS1, EI24, DCAF1, PDZD8, UBE2Q1, C12orf43, HMGN4, NSMCE2, SPATA2, NOL10, RBBP8, PRPF4,
USP27X, SLC4A1AP, CYLD, CDV3, IPO8, PPP4R3A, TRIM37, STK24, ITPRIPL2, KLHL18, SRP72, ANKRD40, RAB11FIP5, SF3B2, EIF5, UBE3C, CEBPZ, TMEM62, GOLGA5, CDC5L, RAE1, VPS11, TMEM183A, TFIP11, TRIP12,
RAB22A, UBIAD1, SUPT16H, SYNCRIP, STX12, NUP153, HEATR1, NUDT21, OSBP, DYNC1LI2, ACTR8, MACO1, DAZAP2, TMEM43, CEP120, IMMT, SENP1, CHD8, YIPF1, DCLRE1B, GOSR1, NCR3LG1, KDSR, SPTLC1, EAF1,
IPO9, RAD1, KBTBD4, MEPCE, DCAF13, VMA12, NARS1, DHX9, UMPS, FBXO45, ZNF622, DNTTIP2, SERPINB8, XPO7, TP53RK, GDI2, MRFAP1L1, ZNF800, SOS2, RAB8A
